Organism: Macaca mulatta
Source: Gene Ontology annotations
Aspect: biological process
Evidence codes: IBA biological aspect of ancestor; IEA electronic annotation

Genes annotated directly (2):
- EIF3A: involved in, IBA; IEA
- EIF5: involved in, IBA

Genes annotated directly: involved in, IEA (12):
EIF3B, EIF3D, EIF3E, EIF3F, EIF3G, EIF3H, EIF3I, EIF3J, EIF3K, EIF3L, EIF3M, LOC705696

GO term: formation of cytoplasmic translation initiation complex
Joining of the large ribosomal subunit with the translation preinitiation complex, with release of IF2/eIF2 and IF3/eIF3 or IF5B/eIF5B. This leaves the functional ribosome at the AUG, with the methionyl/formyl-methionyl-tRNA positioned at the P site.
Identifier: GO:0001732
Synonyms: cytoplasmic translation initiation complex assembly
Parent terms: is a protein-RNA complex assembly; part of cytoplasmic translational initiation
